Organism: Sus scrofa
Source: Gene Ontology annotations
Aspect: biological process
Evidence codes: IEA electronic annotation; ISS sequence or structural similarity

Genes annotated directly (1):
- RTF2 (replication termination factor 2): involved in, IEA; ISS

Genes annotated directly: involved in, IEA (7):
- ATRX (ATRX chromatin remodeler)
- BLM (BLM RecQ like helicase)
- DDI1 (DNA damage inducible 1 homolog 1)
- DDX11 (DEAD/H-box helicase 11)
- RSC1A1 (regulator of solute carriers 1)
- SPIDR (scaffold protein involved in DNA repair)
- TIMELESS (timeless circadian regulator)

GO term: cellular response to hydroxyurea
Any process that results in a change in state or activity of a cell (in terms of movement, secretion, enzyme production, gene expression, etc.) as a result of a hydroxyurea stimulus.
Identifier: GO:0072711
Synonyms: cellular response to HU
Parent terms: is a response to hydroxyurea; is a cellular response to nitrogen compound
